GO term: alpha-1,2-mannosyltransferase activity
Species: Drosophila melanogaster
Database: Gene Ontology annotations
Description: Catalysis of the transfer of a mannose residue to an oligosaccharide, forming an alpha-(1->2) linkage.
Identifier: GO:0000026
Parent terms: is a mannosyltransferase activity
Child terms with annotated genes: GDP-Man:Man(3)GlcNAc(2)-PP-Dol alpha-1,2-mannosyltransferase activity (1); dol-P-Man:Man(8)GlcNAc(2)-PP-Dol alpha-1,2-mannosyltransferase activity (1); dol-P-Man:Man(6)GlcNAc(2)-PP-Dol alpha-1,2-mannosyltransferase activity (1); dol-P-Man:Man(2)GlcN-acyl-PI alpha-1,2-mannosyltransferase activity (1); dol-P-Man:Man(3)GlcN-acyl-PI alpha-1,2-mannosyltransferase activity (1)
Aspect: molecular function
Evidence codes: IBA biological aspect of ancestor

Genes annotated directly (3):
- Alg9 (ALG9, alpha-1,2-mannosyltransferase): enables, IBA
- PIG-Z (Phosphatidylinositol glycan anchor biosynthesis class Z): enables, IBA
- PIG-B (Phosphatidylinositol glycan anchor biosynthesis class B): enables, IBA

Further genes annotated to more specific terms (1):
- Alg11 (ALG11, alpha-1,2-mannosyltransferase)
